Organism: Drosophila melanogaster
Source: FlyBase phenotype annotations (phenotypic class, or the anatomical structure affected)

Genes whose perturbation gives this phenotype (1):
- Dr (Drop): Dr<Δ68> PMID:9486795

Phenotype: muscle cell of abdominal 4 ventral acute muscle 1
Any muscle cell (FBbt:00005074) that is part of some abdominal 4 ventral acute muscle 1 (FBbt:00058592).
Identifier: FBbt:00000779
Synonyms: A4 VA1 cell
Parent terms: is a muscle cell of A1-7 ventral acute muscle 1; is a abdominal 4 ventral acute muscle cell; part of abdominal 4 ventral acute muscle 1
